failure to hatch
Caenorhabditis elegans, WormBase phenotype annotations

Animals fail to emerge from an egg shell.

Identifier: WBPhenotype:0000351
Parent terms: is a hatching variant; is a embryonic lethal

Genes whose perturbation gives this phenotype (61):
- lpr-3 (Lipocalin domain-containing protein): (allele) WBPaper00052963
- rnt-1 (Runt-related transcription factor rnt-1): (RNAi) WBPaper00005040
- unc-45 (UNC-45/Cro1/She4 central domain-containing protein): (RNAi) WBPaper00003423
- cogc-1 (Conserved oligomeric Golgi complex subunit 1): (RNAi) WBPaper00032438
- pph-4.1 (Serine/threonine-protein phosphatase 4 catalytic subunit 1): (RNAi) WBPaper00032438
- pkc-3 (Protein kinase C-like 3): (RNAi) WBPaper00003228
- mbk-2 (Dual specificity tyrosine-phosphorylation-regulated kinase mbk-2): (allele) WBPaper00032438
- EEED8.3 (lipocalin/fatty-acid binding family protein): (RNAi) WBPaper00032438
- lin-9 (Protein lin-9): (allele) WBPaper00004314
- Y18D10A.29 (ncRNA): (RNAi) WBPaper00026924
- puf-7 (Pumilio domain-containing protein 7): (RNAi) WBPaper00029045
- unc-116 (Kinesin heavy chain): (allele) WBPaper00032438
- ppfr-4 (Serine/threonine-protein phosphatase 4 regulatory subunit ppfr-4): (RNAi) WBPaper00032438
- spe-11 (Spermatocyte protein spe-11): (allele) WBPaper00001075
- fat-2 (Delta(12) fatty acid desaturase fat-2;Fatty acid desaturase): (RNAi) WBPaper00031804
- him-5 (High Incidence of Males (increased X chromosome loss)): (allele) WBPaper00003719
- emb-4 (AAA_12 domain-containing protein;DNA2/NAM7 helicase-like C-terminal domain-containing protein;Intron-binding protein aquarius): (allele) WB:WBVar00087767
- mel-26 (Protein maternal effect lethal 26;Protein roadkill): (allele) WBPaper00032438; (RNAi) WBPaper00028751
- hlh-29 (BHLH domain-containing protein): (RNAi) WBPaper00029063
- ooc-5 (Torsin-like protein): (RNAi) WBPaper00005005
- glp-1 (glp-1/Notch intracellular domain): (allele) WBPaper00060633
- par-4 (Serine/threonine-protein kinase par-4): (allele) WB:WBVar00088023
- pho-1 (Intestinal acid phosphatase): (allele) WBPaper00024976
- pat-11: (allele) WBPaper00001894
- ooc-3 (Chloride channel CLIC-like protein 1): (allele) WB:WBVar00089118
- spe-3: (allele) WB:WBVar00089112
- csnk-1 (Casein kinase I gamma): (allele) WBPaper00065304
- puf-6 (Pumilio domain-containing protein 6): (RNAi) WBPaper00029045
- hlh-28 (BHLH domain-containing protein): (RNAi) WBPaper00029063
- mei-1 (Meiotic spindle formation protein mei-1): (allele) WBPaper00032438
- nhr-60 (Nuclear hormone receptor family member nhr-60): (RNAi) WBPaper00030774
- bli-4 (Endoprotease bli-4): (allele) WBPaper00002829
- drh-3 (Helicase ATP-binding domain-containing protein): (RNAi) WBPaper00031021
- rpb-5 (DNA-directed RNA polymerases I, II, and III subunit RPABC1): (RNAi) WBPaper00044530
- puf-5 (Pumilio domain-containing protein 5): (RNAi) WBPaper00029045
- mex-3 (Growth-regulating factor;K Homology domain-containing protein): (RNAi) WBPaper00029068
- phm-2 (Pharyngeal muscle protein 2): (allele) WBPaper00038523
- gspd-1 (Glucose-6-phosphate 1-dehydrogenase): (RNAi) WBPaper00042351
- pold-1 (DNA polymerase delta catalytic subunit): (RNAi) WBPaper00027188
- gna-1 (Glucosamine 6-phosphate N-acetyltransferase): (RNAi) WBPaper00028588
- sup-42: (allele) WB:WBVar00088477
- tbx-8 (T-box transcription factor tbx-8): (allele) WBPaper00006477
- arp-1 (Actin): (RNAi) WBPaper00032438
- ppfr-2 (Protein Phosphatase Four Regulatory subunit): (RNAi) WBPaper00032438
- Y39G10AR.11 (TPR_MLP1_2 domain-containing protein): (RNAi) WBPaper00026924
- rad-51 (DNA repair protein RAD51 homolog): (RNAi) WBPaper00031021
- ppfr-1 (Serine/threonine-protein phosphatase 4 regulatory subunit 1): (RNAi) WBPaper00032438
- him-10 (Kinetochore protein Nuf2 homolog): (allele) WB:WBVar00144062
- ify-1 (Securin-like protein): (RNAi) WBPaper00005604
- let-523: (allele) WBPaper00002829
- hmp-2 (Armadillo/beta-catenin-like repeat protein;Beta-catenin-like protein hmp-2): (RNAi) WBPaper00060038
- sel-8 (Protein lag-3): (RNAi) WBPaper00029132
- pph-4.2 (Serine/threonine-protein phosphatase 4 catalytic subunit 2): (RNAi) WBPaper00032438
- zyg-9 (Zygote defective protein 9): (allele) WBPaper00032438
- tbg-1 (Tubulin gamma chain): (RNAi) WBPaper00032438
- him-3 (HORMA domain-containing protein): (allele) WB:WBVar00143865
- K04F10.8 (ncRNA): (allele) WBPaper00002829
- mdt-15 (Mediator of RNA polymerase II transcription subunit 15): (allele) WBPaper00031850; (RNAi) WBPaper00027365
- gsk-3 (Glycogen synthase kinase-3): (RNAi) WBPaper00026924
- F25B3.5 (uncharacterized protein): (RNAi) WBPaper00032438
- spv-1 (F-BAR domain-containing protein;Spermathecal Physiology Variant): (RNAi) WBPaper00046221
